# N-acetylglucosamine catabolic process

Organism: Drosophila melanogaster
Source: Gene Ontology annotations
Aspect: biological process
Evidence codes: IBA biological aspect of ancestor; ISS sequence or structural similarity

The chemical reactions and pathways resulting in the breakdown of N-acetylglucosamine. The D isomer is a common structural unit of glycoproteins in plants, bacteria and animals; it is often the terminal sugar of an oligosaccharide group of a glycoprotein.

Genes annotated directly (3):
- Oscillin (oscillin): involved in, IBA
- Nagk (N-acetylglucosamine kinase): involved in, ISS
- CG17065 (uncharacterized protein): involved in, IBA

Identifier: GO:0006046
Synonyms: N-acetylglucosamine breakdown; N-acetylglucosamine catabolism; N-acetylglucosamine degradation
Parent terms: is a N-acetylglucosamine metabolic process; is a glucosamine-containing compound catabolic process
